# CK1G3

Organism: Homo sapiens
Source: KEA3, The Kinase Library library
Content: substrates predicted from peptide-array kinase motifs

Predicted substrates (753):
ABCA2 ABCB6 ABCC3 ABLIM1 ACACB ACTN2 ACTN4 ADARB1 ADORA2A ADRA2A ADRM1 AEBP2 AFTPH AHNAK2 AKAP12 AKAP13 ALMS1 AMER1 ANAPC5 ANK3 ANKHD1 ANKIB1 ANKLE2 ANKS3 ANXA2
APBB2 APC APPL2 AQP4 ARFGEF1 ARFGEF2 ARFGEF3 ARHGAP21 ARHGAP29 ARHGDIA ARHGDIB ARHGEF12 ARHGEF2 ARHGEF28 ARHGEF5 ARID4A ARID4B ARNT ARVCF ASIC1 ATAD2B ATF4 ATF7IP ATG2B ATG4A
ATG4B ATG4C ATN1 ATP11C ATP2A2 ATP6V0A2 ATP7B BABAM1 BACE1 BAIAP2L1 BAZ1B BCL6 BEND3 BICD2 BIRC6 BLTP1 BLTP3B BMS1 BNIP3 BOD1L1 BPTF BRCA1 BRMS1 BRMS1L BRWD1
C1QBP CABIN1 CALD1 CAMSAP1 CAMSAP2 CASP8 CASP8AP2 CAST CASZ1 CAV2 CCAR1 CCAR2 CCDC102A CCDC138 CCDC18 CCDC88A CCDC97 CCNH CCNY CCT5 CCT8 CD3G CD5 CD6 CD69
CDC34 CDC42EP4 CDC45 CDK1 CDV3 CEBPD CEBPZ CENPC CENPT CEP120 CEP128 CEP131 CEP135 CEP162 CEP170 CEP43 CEP68 CEP89 CEP97 CERS2 CFAP418 CGN CGNL1 CHAT CHCHD4
CHD3 CHD4 CHD6 CHD7 CHD8 CHD9 CHGA CHL1 CHMP7 CHRAC1 CHRM2 CHUK CIC CIT CKB CKM CLASP2 CLIC1 CLIC4 CLNS1A CLSPN CLTC CNTRL COPA CORO1C
CPD CPLX1 CPS1 CPSF7 CRAMP1 CRYAB CTDSP1 CTDSPL CTNNA1 CTNNA2 CTNND1 CYTIP DCAF5 DCLRE1A DCLRE1C DCX DDX20 DDX21 DENND4A DIDO1 DIP2B DLGAP1 DLGAP5 DMTF1 DNAJA1
DNMT1 DOCK11 DOCK7 DOCK9 DSG2 DSP DST DVL3 EDC4 EDF1 EDNRA EEF1G EFR3A EFR3B EHBP1 EHBP1L1 EIF1AX EIF1AY EIF2B5 EIF3A EIF3B EIF3J EIF4B EIF4ENIF1 EIF4H
EIPR1 EMD ENTR1 EPB41L3 EPRS1 EPS15L1 ERBIN ERCC6 ERCC6L ERICH4 ETFDH EVI5 EVI5L EZH1 F5 FAM110B FAM13A FAM169A FAM174B FAM174C FANCD2 FASN FBRSL1 FER FGD5
FGFBP1 FILIP1L FIP1L1 FKBP15 FLOT1 FMNL1 FMNL2 FNBP4 FNDC1 FOXK1 FOXO3 FRMD6 FRYL FSCN1 FTH1 FXR1 FYRD1 FZD3 GCOM1 GGPS1 GH1 GNL2 GOLGA3 GOLGB1 GPATCH2
GPATCH4 GPATCH8 GPN1 GRB2 GRHL2 GRK4 GRM5 GTPBP4 H2AZ1 H2AZ2 HACL2 HDGFL3 HELB HINT1 HNF4A HNRNPC HNRNPUL2 HP1BP3 HSP90AA1 HSP90AB1 HSPA4 HTT IFFO1 IFI16 IFNGR1
IKBKB IKZF2 IL24 ILF3 IMMT INPP5E INSR IPO5 IPO8 ITPA ITPRID2 JADE1 JPH1 KANSL1 KANSL2 KANSL3 KCNIP3 KCNMB4 KDM4B KDM4C KDR KIRREL1 KLHDC4 KNL1 KRI1
KTN1 LARP1B LARP7 LAS1L LAT2 LCP2 LEMD3 LGALS3 LIMA1 LIMCH1 LIMD1 LRBA LRPPRC LRRC47 LRRC66 LRRCC1 LRRFIP2 LSG1 LSM14A LSR LTV1 LUC7L2 LUZP1 MACF1 MADD
MAP1A MAP2 MAP7 MAPK1IP1L MCM3 MCRS1 MDM2 MDM4 MDN1 MEIS2 MFAP3L MGA MIER1 MIER3 MKI67 MLPH MLXIP MOCOS MPRIP MRPS27 MSL2 MTA2 MTCL1 MTDH MTFR1L
MTMR4 MTRES1 MTUS1 MYCN MYH1 MYH11 MYH2 MYH3 MYH4 MYH6 MYH7 MYH8 MYH9 MYLK MYO18A MYOM1 NAP1L4 NASP NAV1 NBEA NBEAL1 NCAPH NCAPH2 NCF1 NCOR2
NEB NEBL NECTIN3 NECTIN4 NEDD1 NEO1 NES NET1 NEXN NFKB1 NGFR NHEJ1 NHSL3 NINL NOL10 NOL8 NOM1 NOP58 NPEPPS NPHP1 NPM1 NR1I2 NR1I3 NR3C1 NRAP
NSF NSRP1 NUCLEOLIN NUDC NUP153 NUP205 NUP88 NUP98 NUPR1 OGA OPA1 OSBPL10 OSBPL8 OVOL2 OXR1 PABPC4 PACSIN2 PACSIN3 PAF1 PAG1 PAIP2 PALM2AKAP2 PATJ PBK PBRM1
PCM1 PCNT PCNX1 PDCD11 PDCD4 PDCL PDE4D PDE4DIP PDZD8 PEA15 PEBP1 PEX14 PGAM5 PHACTR4 PHAX PHF14 PHF20 PHF6 PHF8 PHLDB2 PHRF1 PIAS1 PIEZO2 PIGR PIK3R1
PJA1 PKIB PKP3 PKP4 PLEKHA1 PLEKHA5 PLK4 PLSCR1 PNN PNPLA7 POLD1 POLR2M POLR3GL PPIP5K2 PPM1A PPM1L PPP1R18 PPP1R2 PPP5C PPRC1 PRDM16 PREX1 PRIM1 PRKAA1 PRKAR1B
PRKD1 PRKD2 PRKDC PRKN PRMT1 PRMT8 PRP4K PRPF38A PRUNE2 PSEN1 PSEN2 PSIP1 PTCD3 PTEN PTGER4 PTGES3 PTGES3L PTPN7 PTPRCAP PTPRU PWP1 PXN RAB29 RABEPK RAI14
RANBP10 RANBP2 RAPGEF2 RARS1 RASEF RASIP1 RBBP5 RBBP8 RBM15 RBM17 RBM33 RBM34 RBMX RBMXL1 RCC1 RCN1 REEP4 RELA RERE RETREG2 RETREG3 RFFL RFX7 RGPD3 RGPD4
RIF1 RNF11 RNF139 RNF214 RNF34 RNF4 RPAP2 RPRD1B RPS27A RPS3 RRM2B SAAL1 SAP30BP SART3 SAXO6 SBF1 SBF2 SCAF1 SCG2 SCRIB SDAD1 SDK2 SEC16A SEC22B SEC62
SELPLG SEMA4F SERBP1 SERINC1 SETD1B SETDB1 SF3A1 SF3A3 SF3B2 SFN SH3KBP1 SHANK2 SHANK3 SHCBP1 SHOX SHROOM2 SIK2 SIRT1 SLAIN2 SLC12A4 SLC12A7 SLC34A2 SLC38A1 SLC38A12 SLC38A2
SLC39A8 SLC41A2 SLC4A1AP SLC4A2 SLC6A15 SLF2 SLK SMARCA4 SMARCA5 SNAPC4 SNN SNX29 SOS1 SOX13 SPEN SPP1 SPTB SPTBN1 SQSTM1 SRFBP1 SRPRA SRRM2 SRSF3 SSRP1 SSX2IP
STAG1 STAG2 STARD10 STAT1 STBD1 STIM1 STIM2 STK10 STK17B STK4 STON2 STOX2 STRAP STRN STXBP1 SUDS3 SUN2 SUPT16H SVIL SYNE2 SYNGAP1 SYNM SYNPO2 SYNRG SYTL4
TAF1 TARBP2 TAX1BP1 TBC1D15 TBC1D25 TBC1D5 TCAP TCERG1 TCF3 TERF2IP TGM1 TGS1 THUMPD3 TIAM1 TICRR TJP1 TJP2 TJP3 TLE7 TLK2 TMEM134 TMEM17 TMEM35A TMEM87B TMEM9
TMPO TNFRSF18 TNIP1 TNNC2 TOP2B TOPBP1 TOR1AIP1 TP53BP1 TPM2 TPM3 TRADD TRAF1 TRERF1 TRIM36 TRIP12 TRIP4 TRMT10A TRPM4 TRPV1 TSPYL2 TTBK2 TTC14 TTK TTN TUBB
TUBB3 TVP23B TVP23C TWIST1 TXNDC17 TYR TYSND1 UBA52 UBA7 UBB UBC USP14 USP15 USP24 USP32 USP33 USP34 UTP14A UTP20 UVSSA VCL VCP VGF VIM VPS13B
VTN WAPL WASF2 WASHC2A WASHC2C WDFY3 WDHD1 WDR44 WDR46 WDR48 XK XPC XPO4 XRCC1 XRCC5 XRCC6 YARS1 YEATS2 YWHAQ YWHAZ ZBTB1 ZBTB2 ZBTB21 ZBTB24 ZBTB7A
ZC3H13 ZC3H15 ZC3H18 ZC3H4 ZC3H8 ZC3HC1 ZCCHC17 ZCRB1 ZCWPW1 ZDBF2 ZDHHC20 ZEB1 ZFC3H1 ZFYVE16 ZFYVE19 ZHX1 ZMYM4 ZMYND8 ZNF174 ZNF207 ZNF24 ZNF280D ZNF397 ZNF423 ZNF507
ZNF644 ZNHIT3 ZSCAN20
